# MP_DECREASED_MEAN_SYSTEMIC_ARTERIAL_BLOOD_PRESSURE

Organism: Mus musculus
Source: MSigDB 2026.2.Mm, Mammalian Phenotype Ontology

decrease in the average arterial pressure during a single cardiac cycle

Members (24):
- Adrb2 (adrenergic receptor, beta 2)
- Agtr1a (angiotensin II receptor, type 1a)
- Bmal1 (basic helix-loop-helix ARNT like 1)
- Cyp19a1 (cytochrome P450, family 19, subfamily a, polypeptide 1)
- Dnm1l (dynamin 1-like)
- Fgf2 (fibroblast growth factor 2)
- Gja5 (gap junction protein, alpha 5)
- Gpsm1 (G-protein signalling modulator 1 (AGS3-like, C. elegans))
- Hcrt (hypocretin)
- Il10 (interleukin 10)
- Klf3 (Kruppel-like transcription factor 3 (basic))
- Mir145a (microRNA 145a)
- Myh11 (myosin, heavy polypeptide 11, smooth muscle)
- Nos1 (nitric oxide synthase 1, neuronal)
- Npas2 (neuronal PAS domain protein 2)
- Pcsk1 (proprotein convertase subtilisin/kexin type 1)
- Ptger1 (prostaglandin E receptor 1 (subtype EP1))
- Ren1 (renin 1 structural)
- Rgs5 (regulator of G-protein signaling 5)
- Rora (RAR-related orphan receptor alpha)
- Slc12a1 (solute carrier family 12, member 1)
- Stk39 (serine/threonine kinase 39)
- Thra (thyroid hormone receptor alpha)
- Vim (vimentin)

Exact source: MP:0004876
